Organism: Danio rerio
Source: Alliance of Genome Resources disease annotations
Evidence codes: IEA electronic annotation

Associated genes (1):
- sppl2a (signal peptide peptidase like 2A): implicated via orthology, IEA based on SPPL2A (Hsa)

Disease: immunodeficiency 86
A T cell deficiency that is characterized by susceptibility to mycobacterial disease after exposure to BCG vaccine and that has material basis in homozygous mutation in the SPPL2A gene on chromosome 15q21.
Identifier: DOID:0061056
Synonyms: IMD86; immunodeficiency 86, mycobacteriosis
Parent terms: is a autosomal recessive disease; is a T cell deficiency; is a Mycobacterium Infections
